# negative regulation of smooth muscle cell chemotaxis

Organism: Rattus norvegicus
Source: Gene Ontology annotations
Aspect: biological process
Evidence codes: IMP mutant phenotype; ISO sequence orthology

Any process that stops, prevents, or reduces the frequency, rate, or extent of smooth muscle cell chemotaxis.

Genes annotated directly (5):
- Aif1 (allograft inflammatory factor 1): involved in, ISO
- Gstp1 (glutathione S-transferase pi 1): involved in, IMP PMID:24321768
- Slit2 (slit guidance ligand 2): involved in, ISO
- Coro1b (coronin 1B): involved in, IMP (occurs in vascular associated smooth muscle cell) PMID:22619279; ISO
- Mir34a (microRNA 34a): involved in, ISO

Identifier: GO:0071672
Synonyms: down regulation of smooth muscle cell chemotaxis; down-regulation of smooth muscle cell chemotaxis; downregulation of smooth muscle cell chemotaxis
Parent terms: is a negative regulation of smooth muscle cell migration; is a negative regulation of chemotaxis; is a regulation of smooth muscle cell chemotaxis
Regulates: negatively regulates smooth muscle cell chemotaxis
